Organism: Homo sapiens
Source: ChEA3 tissue library, pancreas
Content: genes co-expressed with the factor in samples of this tissue

Co-expressed genes (300):
TCF23, CRX, TMEM266, MRPS17P1, ZNF556, TSPAN10, AC073065.3, CFAP97D1, ZNF665, CYP4F8, CA5A, ZBTB8B, KCNG4, CFAP74, CCL16, MORN3, AP4S1, RP11-111M22.2, CEACAM22P, PPP5D1P, SAG, HYKK, C2orf92, LRRC57, TRIM73,
ZNF713, ZNF891, ZBTB8A, IGHVII-30-43, HAMP, ZNF383, OR7D2, ATP1A4, PDE6A, RPS6KA5, C5AR2, PLEKHD1, NPFFR1, IDO2, ZNF70, CYP1A2, SLC52A1, DRAXIN, ADGRD2, KIF6, PSPN, FCAR, MYCBPAP, FAM221A, FAM227A,
ZNF793, CCDC122, PAAF1, KCTD19, DNAAF1, EFCAB11, TMEM116, SPATA33, CATSPERG, ZNF527, IL12RB1, DRC8, ADRA1A, PINLYP, FBXW10, OPHN1, DLEU1, CHST12, RPLP0P2, COLEC12, TSEN2, USHBP1, SYNPO2L, RYR3, RP11-307A17.2,
ARSG, CRYBB2P1, ADIPOQ, C12orf76, BORCS8, ABHD1, DAND5, TVP23A, ZNF506, RNF222, C4orf36, GPR37L1, HERC2P8, ZC3H12D, CCDC30, HINFP, SLC25A45, PCDHGA6, GYG2P1, SFXN2, RNFT2, CCDC27, ZNF19, C1orf167, PLA2G2C,
NUPR1, SPN, CTD-2521M24.4, SPRYD4, AC110926.4, AC156455.2, ZNF26, PRSS27, HERC2P5, PRSS40A, YWHAQP5, PIGL, CD300LG, CTC-281F24.3, SLC13A4, TMEM78, ASB18, NIBAN3, RAD51D, GLIPR1L2, MAS1, DMAC2L, PCBD2, ACBD7, GTF2IRD2,
SLC51A, DFFB, XKR5, GSTO2, WNT9B, PXMP4, TTC16, RP11-153I24.5, ZNF101, ODF2L, MYO15A, MYLK3, WDR93, C2orf81, RP11-583F2.1, KRT42P, SPATA21, LYPD5, SLC36A2, GRM6, ZNF169, BCAS4, SEPTIN7P2, TCEANC2, GABPB2,
CSPG4P12, ASPA, SLC26A8, HELB, FBXW12, RP11-286N22.8, SLC35E3, SLC24A4, TAF8, RP11-551L14.4, GPALPP1, KLHL33, POU5F1B, ZNF716, SLC1A6, RP11-566K19.12, TRPV3, SLC27A5, TNFRSF9, ASB3, CA6, SIGLEC8, LRTOMT, PDZD7, TMEM212,
ZNF273, RILPL1, CHRNA7, STRC, ISLR2, HLA-DQA1, NUBPL, CATSPER2, CTCFL, AC004813.1, CICP27, AMD1P4, P2RX5-TAX1BP3, RP11-229P13.2, RP11-124D2.7, PRR23C, LINC03042, NMNAT1, CHRNB4, CTC-539A10.7, STMND1, SRARP, ACSF3, TMC2, TMEM192,
AC111200.2, SLC2A11, IZUMO2, MOBP, CFAP69, AL136097.1, TSLIG3C, TRMT9B, PABIR3, SPATA17, RHBG, EFHC1, ZNF765, GOLGA6L22, XKR9, LDHAL6CP, STAC2, ZNF37BP, SIGLEC10, ZNF557, NOPCHAP1, AIPL1, CACNB4, TAF1L, SCAND2P,
ZNF835, IZUMO1, DNAAF4, FAM186A, ZNF8, LRRC2, HTN1, AL360294.1, INO80C, GOLGA2P5, MRNIP, RP11-617J18.1, ASTN2, CASP16P, KIR3DX1, GSTZ1, WFDC1, SPATA31A7, ACOT11, L2HGDH, AC005154.7, ZNF471, MTRFR, AF111168.1, LPO,
ADAM32, LGSN, GTF2IP7, DOCK8-AS1, ZNF347, CDKL5, RPAP2, ZNF674, ZNF814, GSG1, FBXO24, CTD-3088G3.8, NPAP1, GRAMD4P3, ZKSCAN3, PTCHD1, CYP3A43, MTO1, NOS2P3, USP8, KPNA5, ZNF385C, AC017081.1, AC017081.3, WDPCP,
MPV17L, RPL23AP82, LILRA2, NEK5, FAM221B, FCRL2, FRK, RP5-1000K24.2, GK5, TMPRSS11BNL, CTC-479C5.12, PCDH11Y, FAM228B, ZBTB3, STARD9, GPR82, CYSLTR1, DHODH, SULT1B1, ZNF382, HLA-V, ZNF490, FER1L5, LRRC74B, OLA1P3

Transcription factor: NANOG (Nanog homeobox)
